GO term: CDP-glycerol diphosphatase activity
Species: Xenopus tropicalis
Database: Gene Ontology annotations
Description: Catalysis of the reaction: CDP-glycerol + H2O = sn-glycerol 3-phosphate + CMP + 2 H+.
Identifier: GO:0047734
Synonyms: CDP-glycerol pyrophosphatase activity
Parent terms: is a pyrophosphatase activity
Aspect: molecular function
Evidence codes: IBA biological aspect of ancestor; IEA electronic annotation

Genes annotated directly (2):
- adprm (ADP-ribose/CDP-alcohol diphosphatase, manganese-dependent): enables, IEA; IBA
- adprm.2 (manganese-dependent ADP-ribose/CDP-alcohol diphosphatase gene2): enables, IEA; IBA
